# ROSMARINIC ACID

Organism: Homo sapiens
Source: DGIdb

Targets (8):
- ADAMTSL4-AS1 (ADAMTSL4 antisense RNA 1): DTC
- APEX1 (apurinic/apyrimidinic endodeoxyribonuclease 1): DTC
- BAZ2B (bromodomain adjacent to zinc finger domain 2B): DTC
- BLM (BLM RecQ like helicase): DTC
- MAPT (microtubule associated protein tau): DTC
- POLB (DNA polymerase beta): DTC
- RECQL (RecQ like helicase): DTC
- THRB (thyroid hormone receptor beta): DTC
